# MYB MELCELLLINE MM9

Organism: Mus musculus (genes given as human orthologs)
Source: ChEA3, ENCODE ChIP-seq library
Content: genes bound by the factor in one ENCODE ChIP-seq experiment

Putative targets (594):
ABCA3, ABCB4, ABCD1, ABCF1, ACBD3, ACER3, ACIN1, ACOT7, ACTR8, ACYP1, ADAMTS3, ADCY6, ADD1, ADGRE5, ADRB2, ALG11, ANAPC1, ANKRD12, AP1AR, AP2B1, AQP9, ARAP3, ARF4, ARHGAP11A, ARHGAP25,
ARHGAP33, ARID1B, ARL2, ARL6IP1, ASB1, ASH2L, ASRGL1, ATP5F1A, ATP6V0E1, ATP7B, AURKA, B9D2, BANP, BAP1, BBIP1, BCAP31, BCL2L12, BCL2L13, BCLAF1, BID, BIRC2, BLOC1S5, BLTP3A, BPNT2, BRD8,
BRDT, BTBD9, BYSL, CAGE1, CALM2, CALM3, CALR, CAPRIN1, CAPZA1, CARF, CASP3, CBFA2T3, CBL, CBLL1, CCDC14, CCDC163, CCDC39, CCDC61, CCDC87, CCDC97, CCNK, CCP110, CCS, CCT7, CD164L2,
CD248, CD68, CDC20, CDC37L1, CDC42EP3, CDCA2, CDKN2C, CDR2, CELA1, CENPL, CENPO, CENPP, CEP20, CEP43, CEP57L1, CEP70, CEP76, CEP83, CGGBP1, CHTF8, CIAO2A, CIB1, CIMAP1C, CIT, CKS2,
CNOT6L, CNTROB, COIL, COPE, COPS5, COX20, COX6C, COX7C, CPA3, CPT1C, CRAT, CRLF2, CSGALNACT2, CSPP1, CSTF1, CTSE, CUEDC1, CUL7, CWC15, CYB5D2, DALRD3, DARS2, DCAF7, DDB1, DDIT3,
DDX39A, DDX49, DEF6, DHX8, DIABLO, DMAP1, DMWD, DNAAF10, DNAJC10, DOCK10, DOCK8, DOHH, DOK3, DPY19L4, DTL, DUS3L, DUSP23, DVL2, EAF1, EDC4, EIF4E, EMC9, EMP3, ENOX2, ENTREP3,
EP400, ERH, ERI3, ERLIN2, ERMP1, ERV3-1, EXOC8, EZH2, EZR, F2, FAM117B, FAM156A, FAM169A, FAM216A, FANCE, FASTKD5, FBXL12, FBXO34, FBXO43, FLOT1, FNIP2, FRAT2, G6PC3, GALNT6, GATA1,
GATC, GBF1, GDF9, GDPGP1, GIN1, GINS1, GLB1L, GLCCI1, GM2A, GMFB, GNA12, GNAI3, GNG13, GOLGA1, GOLGA2, GOLGA7B, GPN3, GPR174, GPS2, GPX1, GRAMD4, GRK2, GRM4, GTF2H1, GYS1,
GZF1, HDAC7, HECA, HM13, HMGA1, HMGXB3, HNRNPH1, HNRNPLL, HNRNPM, HNRNPU, HOMER3, HORMAD2, HPS5, HSPA4L, HYAL3, HYCC1, HYLS1, IBA57, ICAM2, IFNGR2, IFT80, IGLL1, IL3RA, INAFM1, INTS7,
IRF3, IRX5, ITGA5, ITIH3, JAK1, KANSL1L, KAT7, KCNE3, KCNN4, KCNQ1, KCNU1, KCTD7, KCTD9, KDM2A, KDM4D, KDM5B, KDM5C, KIF11, KIF20A, KIF3B, KLHL22, KNL1, L3MBTL2, LCORL, LEPROT,
LGALS1, LIPA, LMO2, LPIN2, LPXN, LRWD1, LSM2, LST1, LUC7L, LUC7L3, LYAR, MAN2A1, MAP2K5, MAPK14, MARK2, MAZ, MBD6, MBTD1, MBTPS2, MCRS1, MED14, MED20, MED26, METTL6, MFSD2B,
MILR1, MIR143, MIR145, MIR191, MIR221, MIR222, MIR23A, MIR24-2, MIR27A, MIR425, MIS18BP1, MKKS, MLEC, MMACHC, MMP27, MPLKIP, MPZL2, MRGPRE, MRPL18, MRPL52, MRRF, MRS2, MSL3, MTA2, NAA80,
NAT10, NCAM2, NDST2, NDUFA9, NDUFAF3, NDUFB10, NDUFS5, NEAT1, NFE2L2, NHLRC4, NICN1, NOL8, NOP53, NPHP1, NR1I3, NR2C2, NRAP, NRROS, NUDT19, NUF2, NWD1, NXT2, OAF, OCRL, ODF4,
OLR1, ORAI3, P2RX4, PABPC1, PBDC1, PBX4, PCNX2, PCYOX1L, PDCD2, PEF1, PEX13, PEX6, PGRMC1, PGS1, PHF6, PHF7, PHRF1, PIGQ, PIGV, PIK3R6, PKLR, PKNOX1, PLCL2, PLEKHA6, PLGRKT,
PLN, PLOD3, PLSCR2, PLXND1, PNO1, POC5, POLH, POLR1H, POLR1HASP, POLR2A, POMT1, PPAN, PPIP5K2, PPP1R11, PPP1R35, PQBP1, PRADC1, PRDX5, PRIMPOL, PRRC2A, PRSS50, PSMB1, PSMB8, PSMG2, PTBP1,
PTGS1, PTK2B, PTPA, PTPN13, PTPN7, PTPRVP, PTRHD1, PUS10, QSOX1, RAB4A, RABGAP1L, RABGEF1, RAD17, RALY, RANBP2, RASA3, RASD1, RASSF3, RB1CC1, RBM14, RBM18, RBMX, RBP2, RCSD1, RDH11,
RDX, REM2, REPS2, RFX5, RIMBP3, RIOK1, RIPOR1, RIPPLY1, RIPPLY3, RNF139, RNF186, RNF19A, RPS2, RREB1, RSBN1, RSU1, RUVBL2, S100Z, S1PR1, SAMD14, SAPCD1, SCYL2, SDCCAG8, SEC11C, SELENOM,
SELPLG, SEPTIN8, SESN1, SETD3, SETD5, SETX, SF3B1, SH3GLB1, SH3KBP1, SHOC2, SIK3, SIMC1, SKIL, SLC16A13, SLC17A4, SLC18A2, SLC22A3, SLC22A4, SLC22A8, SLC25A21, SLC25A37, SLC25A51, SLC26A1, SLC35G3, SLC39A11,
SLC39A9, SLC40A1, SLC7A5, SLX4IP, SMAP2, SMC4, SMIM13, SMIM5, SMYD1, SNAI1, SNAP23, SNHG9, SNORA64, SNORA70, SNORA78, SNORD47, SNORD52, SNORD61, SNORD83B, SNRNP35, SNX1, SNX27, SNX31, SNX32, SNX9,
SP4, SPG7, SPINT2, SPIRE2, SPN, SPRTN, SPTY2D1, SREBF1, SRFBP1, SRSF7, SSU72, SSX2IP, ST7L, STAR, STK16, STX2, STXBP1, SUB1, SUPV3L1, SWI5, TAB1, TACC1, TAF2, TAF5L, TAF9,
TARDBP, TBC1D15, TBC1D22B, TBC1D25, TBC1D31, TBC1D5, TBCEL, TBL1XR1, TBP, TBXT, TCHP, TCP1, TESMIN, TFG, TFR2, TGIF1, TIMM17B, TIMM9, TKFC, TLNRD1, TMED2, TMEM126A, TMEM144, TMEM217, TMEM33,
TNFAIP2, TNFRSF4, TNIP3, TNPO1, TNPO3, TNRC6C, TOMM20L, TRAPPC1, TREML1, TRIAP1, TRIM28, TRIM56, TRMT112, TSEN15, TSPO2, TTBK2, TUT7, TXK, TXLNG, UBB, UBE2T, UBE2W, UBL5, UBOX5, UPF1,
UQCC1, UQCRQ, URB2, URM1, USP11, USP14, USP39, USP6NL, UTP18, UTP4, UXT, VAMP8, VAPA, VARS1, VCPIP1, VIM, VPS37A, VTA1, WAPL, WDR12, WDR37, WEE1, WIZ, WRN, XPO5,
XRCC2, XRN2, YIPF2, YJU2B, YY1, ZBED4, ZBTB49, ZBTB9, ZC3H13, ZC3H7A, ZDHHC9, ZFP1, ZFP91, ZMAT1, ZNF106, ZNF496, ZNHIT1, ZNRF1, ZZEF1
